Chromosome 1
Arabidopsis thaliana, miEAA, miRBase Chromosomes mature

microRNAs (115):
ath-miR156i, ath-miR157a-3p, ath-miR157a-5p, ath-miR157b-3p, ath-miR157b-5p, ath-miR157d, ath-miR158b, ath-miR159a, ath-miR159b-3p, ath-miR159b-5p, ath-miR161.1, ath-miR161.2, ath-miR163, ath-miR165a-3p, ath-miR165a-5p, ath-miR167d, ath-miR169d, ath-miR169e, ath-miR169h, ath-miR171b-3p, ath-miR171b-5p, ath-miR171c-3p, ath-miR171c-5p, ath-miR2112-3p, ath-miR2112-5p,
ath-miR2933a, ath-miR394a, ath-miR394b-3p, ath-miR394b-5p, ath-miR395a, ath-miR395b, ath-miR395c, ath-miR395d, ath-miR395e, ath-miR395f, ath-miR399a, ath-miR399b, ath-miR400, ath-miR402, ath-miR404, ath-miR406, ath-miR413, ath-miR414, ath-miR415, ath-miR4227, ath-miR4228-3p, ath-miR4228-5p, ath-miR426, ath-miR472-3p, ath-miR472-5p,
ath-miR5014a-3p, ath-miR5014a-5p, ath-miR5014b, ath-miR5018, ath-miR5022, ath-miR5024-3p, ath-miR5024-5p, ath-miR5025, ath-miR5630a, ath-miR5630b, ath-miR5635b, ath-miR5636, ath-miR5640, ath-miR5645d, ath-miR5647, ath-miR5648-3p, ath-miR5648-5p, ath-miR5649a, ath-miR5649b, ath-miR5652, ath-miR5653, ath-miR5654-3p, ath-miR5654-5p, ath-miR5656, ath-miR5663-3p,
ath-miR5663-5p, ath-miR5664, ath-miR5666, ath-miR5999, ath-miR773a, ath-miR773b-3p, ath-miR773b-5p, ath-miR774a, ath-miR774b-3p, ath-miR774b-5p, ath-miR775, ath-miR776, ath-miR777, ath-miR781a, ath-miR781b, ath-miR8166, ath-miR829-3p.1, ath-miR829-3p.2, ath-miR829-5p, ath-miR830-3p, ath-miR830-5p, ath-miR833a-3p, ath-miR833a-5p, ath-miR833b, ath-miR835-3p,
ath-miR835-5p, ath-miR837-3p, ath-miR837-5p, ath-miR838, ath-miR839-5p, ath-miR842, ath-miR846-3p, ath-miR846-5p, ath-miR847, ath-miR856, ath-miR858a, ath-miR858b, ath-miR859, ath-miR864-3p, ath-miR864-5p
